# magnesium ion transmembrane transport

Organism: Sus scrofa
Source: Gene Ontology annotations
Aspect: biological process
Evidence codes: IBA biological aspect of ancestor; IEA electronic annotation

The directed movement of magnesium ion across a membrane.

Genes annotated directly (2):
- A0A4X1VS71: involved in, IBA
- MAGT1 (magnesium transporter 1): involved in, IBA

Genes annotated directly: involved in, IEA (15):
- MMGT1 (membrane magnesium transporter 1)
- TUSC3 (tumor suppressor candidate 3)
- ZDHHC13 (zinc finger DHHC-type palmitoyltransferase 13)
- NIPAL3 (NIPA like domain containing 3)
- NIPAL1 (NIPA like domain containing 1)
- CNNM2 (cyclin and CBS domain divalent metal cation transport mediator 2)
- NIPA1 (NIPA magnesium transporter 1)
- SLC41A1 (solute carrier family 41 member 1)
- TRPM7 (transient receptor potential cation channel subfamily M member 7)
- NIPAL4 (NIPA like domain containing 4)
- SLC11A1 (solute carrier family 11 member 1)
- TRPM6 (transient receptor potential cation channel subfamily M member 6)
- NIPA2 (NIPA magnesium transporter 2)
- CNNM4 (cyclin and CBS domain divalent metal cation transport mediator 4)
- NIPAL2 (NIPA like domain containing 2)

Further genes annotated to more specific terms (3):
MRS2, SLC41A3, TMEM94

Identifier: GO:1903830
Parent terms: is a magnesium ion transport; is a monoatomic cation transmembrane transport
Child terms with annotated genes: mitochondrial magnesium ion transmembrane transport (2); magnesium ion transport from cytosol to endoplasmic reticulum (1)
